Transcription factor: AT1G49560 (part 1 of 3)
Species: Arabidopsis thaliana
Database: AGRIS AtRegNet

DAP-seq targets, PMID 27203113 (6985):
MYA1, P5CS2, AT4G36790, AT5G64880, AT3G14205, AT5G24970, AT1G70360, AT1G64530, AT1G30050, AT1G01660, NFC5, HR3, AT1G65000, CKB1, UBP19, AT3G17998, AT1G24657, AT2G34655, COL1, AT3G53040, HLECRK, AT2G14045, MAC5B, AT5G42560, AT2G44970,
AT1G11860, AGP18, AT2G28053, AT1G72140, AT5G61390, AT4G18630, AT3G24750, STN7, AT1G31540, AT4G21865, FAB1D, AT5G35777, TTN10, AT1G17230, AT1G45035, AT3G09450, AT4G18110, AT5G50230, AT2G12640, AT5G25280, Cand7, FH, AT2G44040, MYB3R-5, AT1G52790,
AT3G22470, AT1G49610, AT3G16160, AT3G11620, TDR1, AT1G65950, MAML-4, ELF4-L2, AT1G03830, AT1G48230, AT4G16165, CRF6, AT4G22290, SP1L5, PAA2, AT3G07790, GlcNAc1pUT1, AKR4C10, ACA2, AT4G06670, BGLU45, FRK1, AT1G55930, AT5G16470, AT5G02940,
AT3G08990, NCED3, SLP2, AT1G03730, BRCC36B, AT5G46720, AT1G14710, AT3G21660, NUDT24, AT1G65720, AT2G20380, AT2G22210, FKBP15-1, DL1E, CYP705A33, AT4G32290, AT1G30790, AT1G06760, AT4G19630, AT5G39410, BLH7, AT5G60050, AT3G28660, AT1G07270, AT5G02370,
AT2G04135, ATBCAT-5, EML1, AT3G18180, AT1G52700, AT3G02510, AT4G11680, AT4G22180, AT1G11440, AT5G49430, PCR11, AT3G61180, AT2G42020, ESL1, AT1G50830, AT5G11940, ABCC5, AT3G43880, DABB1, AT2G31005, AT3G27860, RTNLB3, AT2G19080, RLK4, ABH1,
AT5G13225, PIRL9, MIR852, AT5G35604, AT1G22403, AT3G45230, AT3G49560, SPO11-2, AT4G01150, AT3G07900, AT4G03260, EDA18, AT1G62920, PAB1, AT5G50780, AT5G67490, AT4G26670, cPT6, GAPC2, AT3G19790, AT5G14140, AOX1A, AT4G34180, AT5G63990, AT1G36927,
RLP37, AT1G71410, AT1G34360, AT3G26605, TRXF1, AT1G13050, AT1G44542, AT5G63280, AT4G01883, AT1G33855, AT4G23730, CDKB1;1, THH1, UGT84A3, AT5G38197, ABCC8, AT2G23540, AT4G04692, KAK, YUC4, AT1G34070, AT2G17710, VRN2, AT5G53048, AT2G36571,
AT3G54750, ALDH6B2, SEU, AT3G08750, AT5G35400, LCR12, AT3G20705, AT5G27730, GAUT4, AT1G09483, AT5G56520, AT1G65642, AT4G32060, AT3G17270, AT5G61260, AT2G05500, ARI12, AT3G61028, RLP50, AT4G15660, AT5G51560, AT1G24650, FdC2, CIP8, AT5G46040,
AT2G21220, AT1G23100, DEL2, AT5G66985, FKBP12, AT3G46500, AT2G35480, AT2G24660, AT2G37290, AT2G22760, ADF11, FUG1, AT2G29830, AT3G15240, AT1G21580, AT1G70640, AT1G27420, AT1G62020, AT2G07704, PRS3, ABCG34, AT5G35230, SADHU5-2, AT2G17910, AT5G59732,
AT5G51780, AT5G07710, AT5G20760, AT1G57610, AT1G56233, AT3G62580, AT3G23109, CYP97A3, AT5G17780, AT5G26020, MGDC, NAP1;3, AT2G02103, AT5G05570, DUF7, AT5G24190, AT1G09910, AT3G43590, AT5G25500, AT1G68030, AT5G02090, AT1G46192, AT1G57775, emb1579, CCR1,
AT1G18070, AT1G62420, AT3G42436, AT1G07520, EFE, AT1G70180, HMT2, AAH, EDE1, AT5G66420, AT2G32760, AT5G60720, RBR1, PFN2, AT5G48655, AT1G06580, UCC3, PMD2, AT4G37620, AT5G42370, UBC17, FTSZ1-1, AT1G75730, GAMMA-VPE, AT1G79100,
AT5G56747, NET4B, AT1G21651, MYB55, AT1G20230, AT4G03165, AT3G61400, AT5G22730, AT1G28240, AT4G15670, CXE16, AT5G43530, AT5G54580, CRF8, AT3G26590, SMP2, AT1G36495, AT3G24820, AT5G63080, AT1G33680, RCA, AT1G16916, AT2G32235, NPC6, AT3G23870,
AT3G04700, RLP48, AT1G75620, AT3G25880, AT3G16060, AT1G23690, HYD1, AT1G17970, AT1G23640, AT3G18777, AT2G14940, HCF136, AR192, AT2G44850, AT5G52710, MAPKKK17, BBX21, UGT78D3, AT2G12650, AT5G04500, CRCK1, AT1G29140, AT5G07760, FAB1B, PSY,
AT1G09245, SLD2, AT4G31248, AP19, DGK3, AT1G01400, LHCB4.1, AT1G20640, PFK1, AT5G59840, AT1G20790, AT4G37250, AT4G09120, AT4G00390, SIGE, RIC7, AT5G48140, AT5G51170, HVA22F, AT2G26030, AT5G04347, AT3G26010, AT3G48830, AT2G23530, CYP710A2,
AT1G23280, BSK1, AT1G35830, TCX2, AT4G05582, AT1G02870, PUB43, AT5G28145, TTL, AT5G28641, scpl1, AT5G45210, FUT13, AT3G20300, AT2G28680, NTT, DFB, SCRM2, PSL4, WRKY54, AT2G04150, AT5G67140, AT2G38070, GRF2, AT5G10990,
AT5G51740, AT3G44760, AT2G31981, CYP705A25, RLP51, AT4G03610, AT3G17520, AT1G14330, AT4G14330, AT5G55830, scpl21, AT4G11440, PDIL2-2, TSK, GATA20, AT5G13440, AT1G67390, AT4G23040, AT4G17616, AT5G55505, AT3G58830, WSIP2, CCB4, SS1, BEN1,
AT4G24730, IWS1, emb2170, LD, AT2G14660, AT3G59260, PDIL1-2, AT3G53630, NEK3, RIP4, AT5G26830, AT3G02125, AT2G17630, AT4G18255, AT4G07510, AT4G11750, NLM1, AT2G03140, FAP2, AT4G36000, ROPGEF9, EIL3, AT2G29070, AT1G49210, ENT7,
AT5G44080, CALS5, AT5G35413, AT3G50550, SHOT1, AT4G12600, AT2G18938, AT5G21080, AT1G73650, AT2G02780, PRT6, LYK5, EPR1, AT5G13181, AT3G05470, AT1G64140, AT2G43932, AT1G79740, DWA3, BZO2H1, UBC10, AT3G31355, CRR7, LFY, AT5G05070,
AT5G28210, PHR1, AT1G09390, PYL1, MIR173, AT4G08340, MYB77, AT3G16220, AT4G32080, AT1G09680, PIP5K5, AT1G45688, AT2G39870, AT5G46871, AT5G35420, FIP2, AT1G10640, AT1G16000, AT1G76570, AT1G53530, TAS3b, AT4G18340, AT3G13120, AT5G47950, AT1G76510,
AGAL2, AT2G40230, AT3G50860, AT5G45660, PEX14, AT2G12470, AT2G21110, LUH, SNF7.1, AT2G04650, UMAMIT30, AT4G22380, RD2, RPS18C, AT2G23210, NAT7, AT3G46710, AT1G29520, AT4G06531, XTH28, MC5, AT1G63420, AT1G16550, AT3G30852, TRIP-1,
AT1G64100, AT1G70790, NAP1;1, SMU1, BIM3, AT3G20620, AT3G33058, LAF1, AT5G39430, AT3G25610, UGT84A2, AT2G43450, AT2G14930, AT1G18770, AT5G55770, PUB12, AT2G45245, AT4G18930, AT5G24840, AT1G09010, CYP71B6, AT5G55980, AT2G06020, AT1G35420, AT3G43291,
AT5G54780, AT4G37110, AT2G35859, DFO, EDA5, AT3G10180, AT3G03890, AT1G75600, AT4G03100, ACA6, RABB1a, ABCI7, AT4G37420, AT5G44040, AT2G36690, AT2G45010, ECT6, AT3G32164, AT3G26550, AT5G64552, PFA-DSP3, ABCB29, AT5G49170, AT5G04160, ATI1,
AT1G66245, AT1G28640, AT1G78880, AT1G49500, AT1G73850, SPX1, AT3G57420, AT4G09160, Tic22-III, AT1G18160, ALDH11A3, CAT8, GLU2, AT1G17150, PLDALPHA2, AT2G27340, AT4G34220, MUB1, AT1G57660, AT3G11850, AT1G29180, AT3G53430, AT4G08038, AT1G48580, XCT,
PGLCT, NPSN12, AT1G31245, MAB1, AT5G06120, CMPG2, AT4G13130, AT4G17900, AT4G06491, AT1G01440, AT2G11880, ECA3, AT4G07738, OPR2, RTFL21, AT5G05365, AT2G29065, BZIP25, ABCC4, MEE38, AT3G58320, AT2G09820, TWD1, AT3G52705, AT2G17695,
RCF3, AT2G03200, AT4G24175, AT1G05040, PEPKR1, AT5G65900, AT1G67350, AT1G65130, CYP709B2, NUDX23, AGD6, AT1G25520, BLH4, AT5G45190, EMB2773, AT5G38590, AT1G37110, AT5G52880, AT2G17170, LOG7, AT1G77010, AT1G36270, XRCC2, MBD8, AT5G24680,
AT1G55546, PAC1, FRS7, AT4G21770, AT4G36970, AT1G13970, AT5G45000, AT5G05140, AT5G24710, NRAMP2, GH3.9, CRY2, AT1G04700, AT5G38340, AT3G18230, AT5G39770, AT1G61780, AT4G36945, MPL1, SDD1, AT1G34110, AT2G31520, PERK6, AT4G13505, AHP2,
YUC8, AT3G30867, AT3G33530, AT5G37070, AT5G65290, AT4G15710, ERF14, AT4G11340, AT5G02910, AT3G32385, AT1G27090, AT3G43433, AT5G25615, CYP77A9, ECR1, AT4G14805, GTE8, VPS2.3, AT3G11770, LCR50, AT1G65270, AT3G21790, AT4G17430, NF-YA8, WRKY57,
HAM2, AT4G01860, AT2G41550, TOM20-4, CYP707A4, AT3G30147, DOGT1, AT3G23950, AT5G11600, AT2G19780, CDEF1, AT1G56020, AT1G67626, AT1G14910, AT4G30790, PRP4, AT4G21720, FIP1, CDS5, BZIP17, SOT12, AT1G61667, AT3G52003, AT1G22120, PP2C5,
ICK6, AT3G53810, WIN2, RLP31, AT4G30800, AT4G37820, AT3G59570, AT3G20730, AT1G14470, RTFL1, AT5G44417, AT4G14240, AT2G04170, AT4G29360, AT4G24330, FTSH8, SDR2, AT5G50360, AT4G15810, AT3G20260, ABCI10, ROL5, AGO4, AT1G22470, AT4G03640,
AT4G22790, AT3G03726, AT4G06570, AT3G03210, AT3G53490, CXIP1, AT2G47780, AT2G12190, AT3G10750, AT3G60990, NRT2.3, AT3G13760, WRKY67, EXO70E2, XLG1, AT2G17115, AT2G43255, CSN6B, AT3G13350, FAAH, AT5G16960, PR1, XXT4, ALA1, KCR1,
AT3G52610, PnsB2, AT4G15980, PCNA1, AT3G22183, NTL, FC2, AT5G19590, AT4G33440, FRS1, AT5G48690, RL6, AT2G19572, AT1G36070, AT4G10400, AT1G18900, SWEET11, AT1G13380, AT4G18940, AT5G46920, SUR1, CRK11, AT5G33990, ERF11, AT2G45920,
AT1G74750, AT5G28937, ACD2, AT3G07320, TOM20-1, CRR3, AT3G60080, AT1G30640, AT4G12410, AT5G38230, AT1G77500, GATL3, AT1G71865, AT5G16453, GolS1, AT1G01770, AT1G02080, CDG1, AT5G36935, ROPGEF7, AT2G05812, AT2G22335, AT3G19035, AT1G31910, CKL2,
AT4G11200, AT3G62710, AT5G15940, LBD24, AT2G07362, AT3G11380, SMT1, BLH11, AT3G44450, HMGB2, AT5G11620, AT5G49380, AT3G55070, AT4G28440, AGL21, AT1G68470, AT3G19850, CKL6, AT4G20160, AT1G74010, AT5G57210, NSH3, LpxD1, RBL2, AT1G78265,
HB26, AT3G55780, SPP2, BGLU17, AT4G23970, AT2G35360, AT1G25460, HEB2, UBQ14, EMB2016, AT1G53935, VAL3, AT4G35880, AT2G36261, AT1G15250, RIK, AT1G10140, AT3G15590, AT5G21020, AT3G42190, AT1G56630, AGO7, EDA30, AT1G10400, AT1G22490,
SSP4, D27, ATPXG2, RPS4, AT1G57590, AT2G33760, SK32, AT3G23750, AT5G23610, PRXR1, AT3G32092, KAC2, PP2-A2, AT3G30730, AT3G13740, AT4G13160, AT3G45090, AT4G02800, AT1G44770, PPC2, AT4G16640, AT5G44375, TAA1, RD21A, AT3G14460,
AT1G19260, AT3G58400, AT4G16770, AT1G29380, AT1G72070, AT3G42690, PUB23, AT4G09630, AT5G47455, AT1G27200, DAZ2, AT5G62820, SNI1, UKL4, AT5G14540, AT3G16190, PUM20, AT2G41960, AT3G44267, AT1G12080, SBH1, EMB3108, AT5G56730, AT1G55550, AT3G45790,
AT1G16445, NHL8, AT2G07486, AT5G51570, AT5G21030, AT4G18380, AT4G30880, AT4G16150, AT1G73210, AT2G23890, RPL18AA, RBX1, MED8, AT4G18030, ECT2, AT5G63340, AT1G69520, AT3G32240, emb2444, ZIF1, MIR157c, AT3G48540, AT3G31990, ACT8, AT2G22690,
PDK1, AT5G14410, LARP6b, AT1G30430, AZG1, AT3G10900, AT2G20635, TBL45, AT5G43670, TAS2, AT1G32260, AT4G23364, AT2G35795, AT5G18755, ABCI8, AT4G19925, AT5G16420, AT5G38460, AT1G09710, AT4G07675, AT1G01230, PEX11A, AT4G14905, AT1G50954, MYB105,
ARR15, AT1G75510, AT2G17210, BIM2, HMGB6, AT1G32160, AT2G30000, AT2G03310, AT3G42545, TAO1, BZIP27, AT5G42960, AT5G28580, AT4G35530, AT5G52530, AT5G28900, ZCW7, MYC2, AT5G33382, RAN1, AT4G15890, AT5G46130, AT3G26100, AMT1;5, MYB85,
SAMC2, AT4G35030, AT5G24580, AT1G26100, AT1G73480, FRO5, WRKY39, AT1G31950, AT4G06619, AT5G17410, BSL3, AT1G80500, AT4G31010, MBD9, AT1G54790, AT4G18596, AT1G77090, AT2G45135, PAP16, RPS15AD, AT1G23140, AT4G10430, AT1G31300, ERF1-1, AT1G77550,
BSMT1, XBAT31, AT4G32470, AT4G31880, RCN1, AT2G05680, STP2, AT1G28310, AT5G66050, AT5G02890, AT1G48650, AT1G71060, GRF11, BARD1, TPR16, AT1G72190, RD22, AT4G40000, AAS, AT3G11773, GRV2, Pol{lambda}, TSL, AT2G30380, EMB1586,
LACS6, AT1G31450, AGT3, AT3G05560, AT1G67530, TOPP8, NAM, AT5G44730, SNRK2.2, AT1G67910, ATCTH, HMG, AT3G49000, AT2G02110, DTA2, UGT71C3, AT3G60540, AT5G24040, RR3, AT4G27660, AT1G19000, AT1G55280, AT1G73170, AT3G48140, AT3G06240,
UGP1, AT3G03360, AT1G63100, AT5G66150, AT5G28830, AT1G63720, AT3G29635, SYD, AT4G20840, STL2P, THE1, AT4G08330, AT5G27490, AT3G10116, AT3G49220, NRT2.5, SDN1, AT2G46170, GolS10, AT3G07280, AT3G12830, CDC45, AT1G24420, ARO4, ACX4,
AT4G26130, YSL6, PYL10, AT1G51910, CYL1, AT4G07338, AT4G03565, WRKY50, WRR4, AT3G01705, ORP3B, NAC062, AT3G55050, AT1G15120, AT3G32387, GCP4, AT2G34357, AT1G68820, SUFE2, AT3G09975, SQD2, ESD4, AT1G63470, AT1G80290, AT1G44820,
AT5G53800, NET1C, AT1G76350, AT5G47490, AT2G46787, PGK, ABS2, AT5G02080, mSFC1, MCC1, AT1G30130, AT2G40200, AT1G61350, AT1G33415, AT5G03830, AT3G03440, AT4G22250, HSD6, CLPB3, AT2G41440, AT1G52660, MIR165a, AT4G34660, AT3G29638, PCS2,
LON3, AT5G44440, PI-4KBETA2, AT5G66720, CB5-C, AT2G46380, AT4G03063, CDC48C, AT2G28970, AT4G15680, AT3G26380, SPX4, AT1G07580, PYD1, AT4G02820, AT5G66631, AT5G37840, AT3G26140, AT5G20180, ABCB16, TAF4B, URH1, FP3, AT5G38720, NAGK,
AT1G31150, AT5G42405, AT5G63930, SIRANBP, CLT2, AT5G21090, AT5G66940, AT4G32420, AT2G02830, AT4G36120, RPS19, AT5G41270, AT2G04490, RLP16, CPK21, AT3G20760, AT4G03570, AT5G57710, CIA2, LGO, AGP10, AT5G10340, AT3G04210, AT5G67540, AT5G33380,
AT5G24180, AT4G07580, SRO4, AT1G36272, AT3G21210, MUB2, AT4G27900, PCB2, AT3G13857, GSR 1, AT4G33890, AT1G11592, AT5G59960, AT3G58310, TDX, GGH1, AT4G14230, AT2G16290, AT2G24380, MYB7, IP5PII, BLOS2, NAC006, ATL2, AT4G10160,
ABA3, AT1G13160, CER9, RTFL22, AT3G62240, AT5G45780, CYP709B1, AT3G63210, AT2G48060, AT1G72800, AT1G15410, PYE, AT2G33420, PHT1;6, AT5G20870, PSAH-1, AT5G64420, AT4G03420, AT3G15420, NRPB4, RGL1, AT3G27230, AT3G58540, HEB1, RTV1,
AT2G37420, AT3G02645, AT5G48130, GSTZ2, ERD3, AT3G20990, ATSPO11-1, BSK8, AT1G60010, AT2G14415, HTA7, NF-YA10, AT5G51150, TUB2, PMSR3, AT1G11560, AT5G40660, HMA2, GAUT12, FANCM, ACLA-3, AT5G18950, KPHMT1, IAA16, AT3G22040,
AT1G36320, CYCD5;1, AT4G37235, AT2G15750, AT5G28996, NHL2, AT1G73875, DCP2, AT2G28940, AT3G59270, OTP82, AT3G58975, AT3G52490, AT1G79010, AT3G44090, PDS1, AT3G47250, AT5G03140, AT3G50376, AT1G63240, AIP3, AT1G77930, AT1G27690, AT1G28090, AT5G37460,
AG, NRT2.4, AT3G27968, AT4G38020, AT5G18330, AT3G08600, APS4, STZ, AT4G21903, ATB' DELTA, EMB140, IRT1, APL3, AT1G23390, AT5G25580, ACS9, SEP1, SIM, AT5G08750, ACT9, AT4G04601, AT3G12860, PHP, AT3G62840, AT1G23770,
ABIL3, AT5G02700, AT3G47342, IMPA-2, AT1G57770, AT5G38130, AT5G09445, AT1G69360, AT1G59725, CYCA1;1, AT3G60410, IDD11, TGG3, MIR403, PPC3, CDC48, HB21, PP2-A11, LAC6, AT1G63520, NDB1, AT5G20820, AT3G43730, AT5G25210, AT2G05010,
ATSPS4F, AT1G34270, AT1G43725, AT5G40690, AT1G61100, AT4G02030, AT3G19310, AT2G25330, ARFB1A, ARI14, AT1G54950, AT5G17340, RAB1A, AT5G03430, PTAC14, tny, AT3G20362, AT4G00780, AT4G08450, ESC, ILR3, EMB1674, AT5G13600, AT5G50180, HB-8,
AT2G43500, DOT4, AT5G56570, TIM, AT2G05845, AT5G65910, AT5G58480, AT3G28611, LBD35, AT1G11112, AT3G42680, AT5G20170, AT3G42140, PA200, AT1G21323, WDR55, GLDH, ML5, TAF2, AT4G09870, AT1G69570, AT4G27100, AT5G06865, AT2G47890, AT1G52370,
ASP5, AT5G53500, AT2G16405, AT1G26460, CRT3, AT4G08910, AT4G15590, AT5G42645, AT4G09520, AT1G30455, TBL2, LBD7, AT1G60095, AT5G56460, AT2G11220, AT5G65620, AT5G09620, AT5G23850, AT3G25870, AT1G28630, AT3G03080, AT4G04402, AT1G20240, PK1, AT3G01810,
RR10, AT3G16330, AT1G53250, AT5G53140, AT3G53830, AT5G01780, AT2G18190, IPK1, AT1G14060, CLC-D, AT2G35920, MGP2, ZIP7, CSD1, AT2G04470, UBP8, AT3G30230, NADK2, AT5G44960, MYB63, RDUF1, AT4G04410, AT4G21820, AT1G26270, AT2G10860,
AT1G79570, TCP1, AT3G59845, AT5G61100, AT1G69800, AT1G80870, AT1G36100, ARA12, AT5G25400, FAD8, PRA1.A3, ECT8, IMS2, AT3G29180, AT2G33410, AT4G13840, AT5G54520, AT1G45243, AT3G23550, CRF4, AT3G56570, AT3G44160, AT2G30460, AT2G39710, FRA3,
AT2G43550, AT3G28350, AT5G53220, AT5G10120, AT2G17650, AT5G20670, DLAH, PUT2, AT5G60710, AT3G15260, AT5G41614, AT3G10460, SD2-5, AT2G04930, AT2G20830, SUS5, AT1G76670, WRKY2, AT3G10820, AT5G54095, AT1G31850, SRF7, AT3G57310, AT1G76480, AT5G64430,
LRS1, AT5G32386, AT5G10110, UPS2, AT4G23000, AT4G00525, PWD, SOB3, GCL1, AT1G11330, AT2G01840, AT3G46360, AT3G18310, NAC007, AT3G47890, UFD1, AT1G26610, PAF2, AT1G58420, AT4G06590, PAP26, AXR1, RUG3, CYP76C2, RFR1,
AT2G22180, LBD32, AT1G54120, GS1, THA1, AT4G17565, AT3G23600, AT3G62080, AT5G35775, AT2G32840, AT3G04300, BAT5, AT3G48240, AT2G20050, TRN1, COBL7, AT1G67160, AT3G43524, RH39, AT1G36095, AT4G34330, AT1G28140, AT1G38065, AT5G22890, AT2G46890,
AT1G68552, AT1G24290, AT1G62045, AT5G32580, AT4G01570, SSP5, AT1G77640, AT4G06546, AT4G20310, AT5G58880, AT1G43330, AT3G17750, SKOR, AT3G22436, INO80, AT3G11590, AT3G42432, AT1G49900, SRS4, AT1G64870, NRPB9B, AT2G07042, DGK2, CBL5, AT5G57290,
GLP4, AT1G24310, TIF3H1, FLA20, AT4G28080, AT1G77660, AT1G72740, AT5G44820, AT3G03560, CYTC-2, PTAC2, RAD52-1, AT4G11560, AT4G04440, GSTT1, AT3G15530, ATG8F, AT4G33970, PP2CG1, AT5G38220, PAE2, MCM2, AT1G04910, AT5G13070, IREG2,
ABCI19, TFL2, SEC61 BETA, BT3, AT3G49550, HAM1, AT5G25970, AT1G15140, AT5G56120, AT3G49510, AT5G10150, CSN6A, FAP1, AT4G04300, AT1G52510, AT1G63820, AT3G07940, PRS2, A/N-InvC, AT4G04293, AT4G25610, AT5G47730, AT5G50310, PDE345, PP2-A4,
AT4G05310, AT3G61170, AT3G43726, MEK1, MIR156a, DER1, CAP1, AT1G34405, RR20, AT3G57990, AT3G24240, AT5G43460, CKB4, CRK2, DIT2.1, AT4G05260, CIP4.1, AT1G10900, RLP56, AT5G39850, AT2G35170, AT3G56275, APG7, ECT5, AT5G48060,
SETH5, AT3G42770, AT3G47590, PUB4, AT5G55400, AT2G35880, AT5G48220, AT3G03970, AT1G63230, AT3G27540, ABCI18, CW14, AT4G30370, SKL2, RAP2.2, AT3G57170, AT1G36420, CIPK22, AT5G24230, AT4G03230, AT1G47650, XTH19, AT1G51840, AT5G05130, AT2G23780,
SRF6, ZFN2, ATG2, AT3G53960, ERG28, PI4K GAMMA 4, AT5G08440, AT2G43760, scpl20, AT1G22460, COX15, MIR172b, ENOC, RPA, AT3G18790, AT1G34340, FTIP1, AT5G42070, CFM2, KRP2, AT3G46384, AT4G27790, AT5G28892, AT5G60580, AT1G58235,
AT4G32375, BLH6, GC2, DOT2, AILP1, AT5G56820, AT3G44060, AT4G34950, LOH1, BR6OX2, AT3G24700, HMGA, AT3G28705, AT5G59350, AT1G24733, AT3G06830, EXO70H7, LOS1, OTP80, AT4G17990, AT2G19790, GSTF11, MYB53, AT5G04520, SIR,
ASP3, CLA1, PSBW, AT3G24929, AT4G19940, AT2G23790, AT4G14490, NdhT, AT1G40390, AT2G12977, AT1G55270, NF-YA3, NRPD1B, AT1G09660, AT1G71866, AT3G27900, AT5G09630, AT1G55340, AT4G10730, EDS5, ABI4, HK1, AT1G26921, AT4G06700, AT2G45230,
AT5G03510, CLO4, SRG3, AT5G35960, AT2G18840, AT4G23460, AT3G18860, AT5G05640, AT1G56080, AT5G27760, AT3G02450, AT2G32050, RTFL11, PYL4, TSBtype2, AT5G25100, YUC2, RTFL6, RLP15, AT2G38920, AT5G22400, AT1G15740, AT5G60570, AT4G14900, AT1G05350,
AT1G70010, HSP1, AT3G22275, NF-YB1, AT1G62770, TRM20, AT5G60150, AT3G61300, AT1G71900, MGT4, CRLK2, RAD51B, AT3G19610, AT1G50180, AT4G18395, AT1G55690, AT3G07210, MBD6, AT4G29580, AT3G14431, AT5G40450, PSKR1, ERF1, AT2G38152, AT4G17960,
AGT2, AT2G18270, LGT5, SPX3, AT1G29570, AT3G06440, AT4G01040, RBOHA, UGT73D1, NPH3, AT5G05790, AT2G45720, AT2G19340, AT1G61860, AT1G19230, AT1G68568, SNRK2.5, AT5G57270, ABCC14, AT4G04690, AT3G16960, AT2G46040, AT3G63400, AT4G02720, NUC-L2,
AT5G37740, AT3G19800, CAT9, AT1G23610, PLL5, ALA3, AT4G23900, AT4G18090, AT3G09960, AT5G27280, EICBP.B, AT3G48275, AT5G14580, HEXO1, AT2G41800, AT1G02391, AT5G40470, AT3G21295, AT3G56930, AT1G24220, AT3G26134, AT2G32520, AT4G09580, GEX2, AT1G60080,
AT4G36550, AT4G39300, ATK3, AT2G14910, GSTU19, IQD1, AT5G57840, AT2G05087, SQE6, AT3G44690, AT4G36580, LCR55, AT5G11970, GOA, LPA2, AT1G04290, PFK5, AT2G35140, AT3G48800, PRF1, AT5G43150, AT3G55840, CLE26, AGL92, AT5G27800,
RRP45a, AT5G28523, AT5G49470, AT4G21520, AMT2, GLC, AT3G02070, SCPL51, AT2G13480, PP2C74, AT2G15695, AT5G63905, AT5G57123, AT4G33150, AT5G03377, AT2G37555, AT5G57570, MFDX1, SRD2, AT4G14970, OPT9, AT5G07850, AT5G03640, AT5G48370, NDB2,
GH9B11, AT1G60560, DL1B, AT5G20120, AGL15, AT1G78790, AT4G03440, RPS10, AT4G22730, MKK9, PERK12, MAP65-9, ABCA3, MYA2, AT1G55200, LIS, FC1, AT5G44970, AT1G09460, AT4G02655, AT1G45160, MUTE, AT3G57785, AT3G61260, AT5G51420,
AT3G11160, STE1, AT1G55050, AT5G46500, AFP3, AT4G38710, AT1G54980, AT4G05635, AT2G33430, AT4G01575, AT1G61240, ACD1, XIG, bZIP7, AT5G16130, AT5G33806, NRPA1, MPK9, AT1G08230, AT1G56640, AT1G55630, AT5G45280, AT1G16310, AT1G48780, ALMT6,
AT3G54680, AT1G30830, SRC2, FAS1, AT1G64510, VPS54, PHB6, SULTR1;2, DPBF2, PHYC, AT5G01320, AT2G03920, TPP, AT5G38270, AT3G45755, IQD6, AT3G43910, AT2G29060, CLE25, AT5G32471, SULTR3;1, AT3G42057, MUB6, EDA11, AT5G59270,
AT3G07670, AT5G16220, AT1G74510, AT3G57470, ATP-PRT1, TBL13, AT4G16060, AT1G27880, AT5G33253, MYB32, P5CS1, AT2G40765, AT5G22020, CNX7, AT5G47440, AT3G26235, AT3G07540, CCX4, AT1G61730, MIR399a, TIL1, AT5G46610, EXO70C1, AT1G14518, FCLY,
AT3G03290, AT5G08695, FLP, CYP86A4, AT2G29820, LCR15, AT1G32410, CAF1, SEC1A, AT5G22780, AT2G15560, MGD2, AT2G06922, AT1G26990, AT3G50900, AT4G15053, EXPB3, AT4G12750, AT1G54320, AT3G54930, AT2G13128, CAM6, AT5G41755, SRF2, SAUR28,
GATA4, MYB34, AT5G07572, scpl47, MCM3, AT2G02870, AT5G48570, AT3G08530, CYP709B3, AT2G46220, JAZ8, AT5G11242, AT1G59880, DAD1, AT5G53540, AT4G39820, ETFBETA, AT3G14320, ROPGEF1, AT4G08076, PAP85, RIP3, AT3G24000, AT1G49475, AGL20,
AT2G41745, AT1G37090, AT1G22910, AT5G50460, AT5G35150, PAHX, AT5G23710, SNL4, MAM1, AT5G42880, RTFL7, AT5G25305, CCD7, AT3G27884, PIP5K9, AT5G09800, AT1G25550, AT4G11860, DAR3, AT4G29240, AT5G41950, AT3G30640, PUB24, RLP13, AT1G19110,
RABA4C, AT1G33860, AT1G05380, STP1, AT3G52570, AT1G36890, AT4G02410, AtRZ-1c, SCRL3, AT4G18220, NAC041, AZG2, AT2G24750, EMB2024, AT4G04693, CBL2, AT1G34010, BG3, AUF2, NAC083, PP2-B1, RanBPM, UBQ12, AT5G19030, MEF14,
AT5G01110, AT2G37700, DMS3, AT4G08945, AT5G16590, AT2G40980, AUX1, PUM4, AT1G71370, AT5G65560, AT5G11350, AT2G32470, AT4G33660, AT5G12220, AT5G53620, AT4G37660, AGP22, LUL3, AT5G64490, AT4G00890, AT2G13190, AT1G62820, MIR447a, BARS1, AT1G29290,
AT4G35220, TAS1C, CRK38, AT2G44798, AT5G42640, PR5K, AT5G41190, AT2G03630, GSTU20, CYP86C3, AT5G27750, AT4G15160, AT3G44516, AT4G34555, AT1G61790, AT1G43020, AT5G26760, CRK, AT2G41710, VPS26A, AT5G14590, ATCES1, AT1G79510, AT2G23171, AT2G20080,
XBAT33, AT3G01310, AT3G59910, AT1G67130, AT4G08170, AT5G47860, AT5G05330, LCR60, CRSH, AT3G22970, AT3G43400, AT4G09360, AT4G16630, UP6, AT5G13250, GLY2, AT1G63430, AT2G19280, AT1G40121, AT5G24100, AT2G34010, AT1G73750, AT2G34340, CYP86C2, AT5G02505,
AT3G63320, AT5G41320, AT2G22060, AT5G16550, AT4G05160, TXR1, AT5G32596, ELF9, WIH1, AT3G60075, AT1G15680, CMT2, AT1G58265, PHV, AT3G58760, AT5G58660, SOS4, AT3G06455, AT2G25052, AT1G03320, AT1G70080, AT5G24070, AT2G45540, ASA2, ftsh3,
AT1G21327, AT5G37240, GC1, AT2G13380, CCT2, AT3G05425, CYP96A12, AT4G01790, AT1G12250, AT5G35240, AT2G14830, AT2G27090, MAPKKK14, AT1G48860, AT1G05510, AT1G78882, Cand3, AT2G37190, CYP86A7, AT1G13940, SIZ1, AT2G28400, AT1G67700, PFL, MYB70,
AT3G57830, TDT, CW9, AT1G32530, AT3G54040, AT3G32960, AT1G50620, AT1G47765, AT2G46915, ARA6, NPR4, AT1G47900, AT3G46666, AT3G09870, AT3G42510, AT3G12340, ATGA2OX1, RAV1, AT3G06840, WRKY3, AT5G48830, AT4G01650, AT1G74620, AT5G16900, AT4G31510,
CYP96A10, AT4G06547, AT4G39810, GUS2, AT2G22425, AT4G06500, AT1G55830, AT5G15640, TPS10, CBL3, RLP12, CYP86B1, AT4G07806, AT5G66810, AT2G45090, PERK14, AT1G06250, AT3G16712, DPL1, GLR3.5, TLP-3, AT1G68260, AT5G41760, AT5G28240, AT3G58610,
AT1G14390, AT2G32560, AT4G15720, DEG14, TMAC2, GH9B16, AT5G19570, ARLA1B, AT5G23700, AT2G15500, AT1G26620, AT1G45246, PAP14, AT3G07870, AT1G51175, AT1G18735, AT5G41400, AAP4, AT3G48820, AT1G69523, ADK1, GA20OX3, SAR1B, AT2G25790, AT5G44760,
AT1G72640, GPP1, AT5G10320, AT4G01023, MPK7, ALDH10A9, DL1D, AT1G10780, PRD1, AT1G53360, EB1C, MYB121, AT1G72500, AT4G21310, AT1G12672, AT5G24260, AT4G30570, AT1G13200, AT5G51030, ABCC6, AT4G01810, AT3G31359, AT5G23600, CDC20.2, AT3G01030,
AT4G08490, AT1G51380, DHS1, SCL8, AT5G06330, AT1G54020, AT2G17020, PIPK11, AT5G15810, ATE2F2, ATL3, PECT1, AT2G30942, CAD1, UAH, NDL3, AT4G06608, AT3G49350, AT1G75388, AT5G14130, AT2G14200, AT1G76520, U2.3, AT1G14185, AT4G11385,
AT5G43830, AT2G14020, GSO1, AT1G67780, AAPT2, MIR156c, AT1G14730, AT1G42180, AT1G69550, QRT1, AT5G46600, AT3G57630, AT5G56440, AT3G23645, AT1G35183, TET10, AT4G36170, RFO1, ARF16, AGL94, UNE17, AT1G48912, AT1G04930, AT1G35550, AT1G08125
